# negative regulation of neural crest formation (GO:0090301)

Organism: Danio rerio
Source: FishEnrichr library GO Biological Process GeneRIF
Set type: genes linked to the term through PubMed papers that mention both

Genes (21):
- ppardb (peroxisome proliferator-activated receptor delta b)
- mkxa (mohawk homeobox a)
- tp53 (tumor protein p53)
- mitfa (melanocyte inducing transcription factor a)
- myod1 (myogenic differentiation 1)
- ptk2ab (protein tyrosine kinase 2ab)
- sox9b (SRY-box transcription factor 9b)
- egr1 (early growth response 1)
- cnbpb (CCHC-type zinc finger, nucleic acid binding protein b)
- id3 (inhibitor of DNA binding 3)
- foxd3 (forkhead box D3)
- hand2 (heart and neural crest derivatives expressed 2)
- edn1 (endothelin 1)
- 192346
- irx1b (iroquois homeobox 1b)
- rgs2 (regulator of G protein signaling 2)
- fgfr2 (fibroblast growth factor receptor 2)
- pitx2 (paired-like homeodomain 2)
- fgfr1a (fibroblast growth factor receptor 1a)
- runx3 (RUNX family transcription factor 3)
- sox10 (SRY-box transcription factor 10)
